GO term: positive regulation of developmental process
Species: Canis lupus familiaris
Database: Gene Ontology annotations
Description: Any process that activates or increases the rate or extent of development, the biological process whose specific outcome is the progression of an organism over time from an initial condition (e.g. a zygote, or a young adult) to a later condition (e.g. a multicellular animal or an aged adult).
Identifier: GO:0051094
Synonyms: up regulation of developmental process; up-regulation of developmental process; upregulation of developmental process
Parent terms: is a positive regulation of biological process; is a regulation of developmental process
Regulates: positively regulates developmental process
Child terms with annotated genes: positive regulation of mitochondrial fusion (4); positive regulation of mammary gland epithelial cell proliferation (3); positive regulation of embryonic development (7); positive regulation of cell differentiation (370); positive regulation of epidermis development (20); positive regulation of isotype switching (13); positive regulation of muscle organ development (10); positive regulation of developmental growth (52); positive regulation of hair follicle development (6); positive regulation of nervous system development (99); positive regulation of dendritic spine development (11); positive regulation of cartilage development (10); positive regulation of biomineral tissue development (25); positive regulation of neuron projection regeneration (2); positive regulation of synapse maturation (5); positive regulation of mitochondrial fission (13); positive regulation of kidney development (3); positive regulation of animal organ morphogenesis (10); positive regulation of neuron projection arborization (3); positive regulation of dendrite development (5); positive regulation of trophoblast cell migration (3); positive regulation of lymphangiogenesis (1); positive regulation of muscle tissue development (10); positive regulation of stem cell population maintenance (6); positive regulation of bone development (1); positive regulation of lactation (1); positive regulation of vasculature development (80); positive regulation of adipose tissue development (5); positive regulation of cardiac ventricle development (1); positive regulation of lung alveolus development (1); positive regulation of apoptotic process involved in development (2); positive regulation of morphogenesis of an epithelium (22); positive regulation of branching morphogenesis of a nerve (1); positive regulation of artery morphogenesis (2); positive regulation of gonad development (4); positive regulation of determination of dorsal identity (1); positive regulation of mammary stem cell proliferation (1); positive regulation of blood microparticle formation (2); positive regulation of ovarian follicle development (1); positive regulation of lamellipodium morphogenesis (4); positive regulation of anterior head development (1)
Aspect: biological process
Further genes annotated only to more specific terms: 561
Evidence codes: IEA electronic annotation

Genes annotated directly: involved in, IEA (10):
ADD1, CCN1, CD40, FLT1, MUL1, NRG1, PIK3CD, PTN, RUNX1, TGFBR2
